Organism: Rattus norvegicus
Source: Gene Ontology annotations
Aspect: biological process
Evidence codes: IEA electronic annotation; ISO sequence orthology

Genes annotated directly (2):
- Gnat2 (G protein subunit alpha transducin 2): acts upstream of or within, ISO | involved in, IEA
- Gnat1 (G protein subunit alpha transducin 1): acts upstream of or within, ISO | involved in, IEA

GO term: background adaptation
Any process in which an organism changes its pigmentation (lightening in response to a brighter environment or darkening in response to a dimmer environment) in response to a change in light intensity.
Identifier: GO:0120302
Parent terms: is a response to light intensity; is a regulation of pigmentation
